Organism: Caenorhabditis elegans
Source: Alliance of Genome Resources curated wild-type expression

Genes expressed here (31):
- acr-18 (AcetylCholine Receptor): (Nematoda Life Stage, in situ reporter) PMID:23577128
- aqp-8 (Aquaporin-9): (Nematoda Life Stage, in situ reporter) PMID:23334498
- cdc-25.4 (M-phase inducer phosphatase): (Nematoda Life Stage, in situ reporter) PMID:27770028
- chpf-2 (EF-hand domain-containing protein): (Nematoda Life Stage, in situ reporter) PMID:26561640
- egl-2 (Potassium voltage-gated channel protein eag): (Nematoda Life Stage, expression assay) PMID:32240955
- elp-1 (Echinoderm microtubule-associated protein-like elp-1;HELP domain-containing protein): (Nematoda Life Stage, in situ reporter) PMID:19014691
- gei-8 (Nuclear receptor corepressor 1): (Nematoda Life Stage, in situ reporter) PMID:23484030
- ifa-4 (Intermediate filament protein ifa-4): (Nematoda Life Stage, expression assay) PMID:29945901
- lov-1 (Location of vulva defective 1): (Nematoda Life Stage, in situ reporter) PMID:12411744
- mab-31 (Male abnormal protein mab-31): (Nematoda Life Stage, in situ reporter) PMID:20687916
- nck-1 (NCK (Non-Catalytic region of tyrosine Kinase) adaptor protein family): (Nematoda Life Stage, in situ reporter) PMID:21443870
- nhr-207 (Nuclear receptor): (Nematoda Life Stage, in situ reporter) PMID:20460175
- nhr-208 (Nuclear Hormone Receptor family): (Nematoda Life Stage, in situ reporter) PMID:20460175
- nhr-60 (Nuclear hormone receptor family member nhr-60): (Nematoda Life Stage, in situ reporter) PMID:17579999
- pezo-1 (Piezo-type mechanosensitive ion channel component 1): (Nematoda Life Stage, in situ reporter) PMID:34854875
- pkd-2 (Polycystin-2): (Nematoda Life Stage, in situ reporter) PMID:12411744
- ptc-3 (Protein patched homolog 3): (Nematoda Life Stage, in situ reporter) PMID:21215260
- rgba-1 (Defensin-like protein): (Nematoda Life Stage, in situ reporter) PMID:29120414
- sra-14 (G protein-coupled receptor): (Nematoda Life Stage, in situ reporter) PMID:29293491
- srab-8 (Serpentine Receptor, class AB (Class A-like)): (Nematoda Life Stage, in situ reporter) PMID:29293491
- srg-5 (Serpentine receptor class gamma-5): (Nematoda Life Stage, in situ reporter) PMID:29293491
- srh-11 (Serpentine Receptor, class H): (Nematoda Life Stage, in situ reporter) PMID:29293491
- srh-210 (pseudo): (Nematoda Life Stage, in situ reporter) PMID:29293491
- srh-270 (Serpentine Receptor, class H): (Nematoda Life Stage, in situ reporter) PMID:29293491
- srh-71 (Serpentine Receptor, class H): (Nematoda Life Stage, in situ reporter) PMID:29293491
- srj-27 (Serpentine Receptor, class J): (Nematoda Life Stage, in situ reporter) PMID:29293491
- srj-38 (Serpentine receptor class J-38): (Nematoda Life Stage, in situ reporter) PMID:29293491
- srr-1 (Serpentine Receptor, class R): (Nematoda Life Stage, in situ reporter) PMID:29293491
- sti-1 (Stress-induced-phosphoprotein 1): (Nematoda Life Stage, in situ reporter) PMID:19467242
- unc-40 (Netrin receptor unc-40): (Nematoda Life Stage, in situ reporter) PMID:22942127
- unc-6 (Netrin unc-6): (Nematoda Life Stage, in situ reporter) PMID:20382828

Further genes annotated to more specific terms (77):
- arl-13 (ADP-ribosylation factor-like protein 13B)
- arl-6 (ADP-ribosylation factor-like protein 6)
- atp-2 (ATP synthase subunit beta, mitochondrial)
- bbs-1 (BBSome complex member BBS1)
- bbs-2 (BBSome complex member bbs-2)
- bbs-5 (BBSome complex member bbs-5)
- bbs-8 (Tetratricopeptide repeat protein 8)
- cat-2 (Biopterin-dependent aromatic amino acid hydroxylase family profile domain-containing protein;Tyrosine 3-monooxygenase)
- ccpp-1 (Cytosolic carboxypeptidase 1)
- ceh-13 (Homeobox protein ceh-13)
- che-13 (Intraflagellar transport protein che-13)
- che-2 (WD_REPEATS_REGION domain-containing protein)
- cho-1 (High-affinity choline transporter 1)
- cil-7 (CILiary localization)
- crim-1 (Cysteine-rich motor neuron 1 protein;Cysteine-rich motor neuron 1 protein-like)
- cwp-5 (Coexpressed With Polycystins)
- cysl-1 (Cysteine synthase 1)
- daf-19 (RFX-like transcription factor daf-19)
- daf-25 (Dauer abnormal formation protein 25)
- dmd-3 (Doublesex- and mab-3-related transcription factor dmd-3)
- dop-4 (Dopamine receptor 4)
- eat-20 (Abnormal pharyngeal pumping eat-20)
- eat-4 (Major facilitator superfamily (MFS) profile domain-containing protein;putative vesicular glutamate transporter eat-4)
- efhc-1 (DM10 domain-containing protein)
- egl-46 (Transcription factor egl-46)
- enpp-1 (Ectonucleotide pyrophosphatase/phosphodiesterase C27A7.1;NUC domain-containing protein)
- flp-17 (FMRF-Like Peptide)
- flp-5 (GAKFIRF-amide)
- flp-6 (QQDSEVEREMM)
- gly-2 (Alpha-1,6-mannosylglycoprotein 6-beta-N-acetylglucosaminyltransferase)
- ida-1 (Receptor-type tyrosine-protein phosphatase-like ida-1)
- ins-2 (putative insulin-like peptide beta-type 2)
- klp-6 (Kinesin-like protein)
- ldb-1 (LIM domain-binding protein 1;LIM interaction domain-containing protein)
- lgc-35 (Gamma-aminobutyric acid receptor subunit beta)
- mab-20 (Semaphorin-2A)
- mab-21 (Protein male abnormal 21)
- mab-23 (DM domain-containing protein mab-23)
- mab-3 (Protein male abnormal 3)
- mab-7 (Protein male abnormal 7)
- mapk-15 (Mitogen-activated protein kinase 15)
- mcm-3 (DNA replication licensing factor MCM3)
- mec-6 (Mechanosensory abnormality protein 6)
- nhr-153 (Nuclear hormone receptor family member nhr-153)
- nhr-206 (Nuclear receptor)
- nphp-1 (Nephrocystin-1-like protein)
- nphp-2 (ANK_REP_REGION domain-containing protein)
- nphp-4 (uncharacterized protein)
- npr-10 (G-protein coupled receptors family 1 profile domain-containing protein)
- ntr-1 (G-protein coupled receptors family 1 profile domain-containing protein;Nematocin receptor 1)
- osm-12 (BBSome complex member bbs-7)
- osm-5 (Intraflagellar transport protein 88 homolog)
- osm-9 (Ion transport domain-containing protein)
- pck-1 (Phosphoenolpyruvate carboxykinase)
- plx-2 (Plexin-2)
- rabs-5 (FYVE-type domain-containing protein)
- ram-5 (ZP domain-containing protein)
- rig-6 (Contactin rig-6)
- seb-3 (G_PROTEIN_RECEP_F2_4 domain-containing protein)
- ser-1 (G-protein coupled receptors family 1 profile domain-containing protein)
- sid-2 (Systemic RNA interference defective protein 2)
- sin-3 (Paired amphipathic helix protein sin-3)
- smp-1 (Sema domain-containing protein;Semaphorin-1A)
- smp-2 (Sema domain-containing protein)
- sop-3 (Mediator complex subunit 1;Mediator of RNA polymerase II transcription subunit 1.1)
- srd-1 (Serpentine receptor class delta-1)
- stam-1 (Signal transducing adapter molecule 1)
- sto-3 (Stomatin-3)
- tba-6 (Tubulin alpha chain)
- tba-9 (Tubulin alpha chain)
- tbb-4 (Tubulin beta-4 chain)
- ten-1 (EGF-like domain-containing protein;Teneurin-1;Tox-GHH domain-containing protein)
- ttll-11 (Tubulin polyglutamylase ttll-11)
- unc-130 (Forkhead box protein unc-130)
- unc-17 (Vesicular acetylcholine transporter unc-17)
- unc-47 (Vesicular GABA transporter)
- unc-7 (Innexin;Innexin unc-7)

Structure: ray
male sensory organ; nine bilateral pairs of finger-like rays (numbered 1 to 9, Left/Right) radiate from the tail and are embedded in a cuticlar fan.
Identifier: WBbt:0006941
Parent terms: is a male-specific anatomical entity; is a sensillum
Child terms with annotated genes: ray 1 (40); ray 2 (42); ray 3 (39); ray 4 (40); ray 5 (43); ray 6 (40); ray 7 (43); ray 8 (41); ray 9 (43); ray neuron (69)
